microRNA set: RP11-283I3.6
Species: Homo sapiens
Database: miEAA, NPInter mature

microRNAs (2):
- hsa-miR-106a-3p
- hsa-miR-1306-3p
